Organism: Homo sapiens
Source: miEAA, miRPathDB GO Biological process mature

microRNAs (4):
hsa-miR-4448, hsa-miR-4268, hsa-miR-6772-3p, hsa-miR-5192

microRNA set: positive regulation of dopaminergic neuron differentiation
